lupus nephritis
Xenopus laevis, Alliance of Genome Resources disease annotations

A glomerulonephritis that is characterized by inflammation of the kidneys resulting from systemic lupus erythematosus.

Identifier: DOID:0080162
Synonyms: Lupus Glomerulonephritides; Lupus Glomerulonephritis; Lupus Nephritides; SLE nephritis; Systemic Lupus Erythematosus with Nephritis
Parent terms: is a nephritis; is a glomerulonephritis; is a systemic lupus erythematosus
Evidence codes: IEA electronic annotation

Associated genes (41):
- cfb.S (complement factor B S homeolog): marker via orthology, IEA based on CFB (Hsa)
- mpo.L (myeloperoxidase L homeolog): implicated via orthology, IEA based on MPO (Hsa)
- tnfrsf11b.S (tumor necrosis factor receptor superfamily member 11b S homeolog): marker via orthology, IEA based on TNFRSF11B (Hsa)
- mbl2.L (mannose binding lectin 2 L homeolog): implicated via orthology, IEA based on MBL2 (Hsa)
- vcam1.L (vascular cell adhesion molecule 1 L homeolog): marker via orthology, IEA based on VCAM1 (Hsa)
- nr3c1.L (nuclear receptor subfamily 3 group C member 1 L homeolog): marker via orthology, IEA based on NR3C1 (Hsa)
- snrpe.L (small nuclear ribonucleoprotein polypeptide E L homeolog): implicated via orthology, IEA based on SNRPE (Hsa)
- ctla4.S (cytotoxic T-lymphocyte associated protein 4 S homeolog): implicated via orthology, IEA based on CTLA4 (Hsa)
- ifng.S (interferon gamma S homeolog): marker via orthology, IEA based on IFNG (Hsa)
- klkb1.L (kallikrein B1 L homeolog): implicated via orthology, IEA based on KLKB1 (Hsa)
- crp.2.S (C-reactive protein, pentraxin-related, gene 2 S homeolog): implicated via orthology, IEA based on CRP (Hsa)
- snrpe.S (small nuclear ribonucleoprotein polypeptide E S homeolog): implicated via orthology, IEA based on SNRPE (Hsa)
- crp.L (C-reactive protein, pentraxin-related L homeolog): implicated via orthology, IEA based on CRP (Hsa)
- ctla4.L (cytotoxic T-lymphocyte associated protein 4 L homeolog): implicated via orthology, IEA based on CTLA4 (Hsa)
- pdcd1.S (programmed cell death 1 S homeolog): implicated via orthology, IEA based on PDCD1 (Hsa)
- otub1.S (OTU deubiquitinase, ubiquitin aldehyde binding 1 S homeolog): marker via orthology, IEA based on OTUB1 (Hsa)
- csf1.S (colony stimulating factor-1 S homeolog): marker via orthology, IEA based on CSF1 (Hsa)
- vcam1.S (vascular cell adhesion molecule 1 S homeolog): marker via orthology, IEA based on VCAM1 (Hsa)
- tnfrsf1a.L (TNF receptor superfamily member 1A L homeolog): marker via orthology, IEA based on TNFRSF1A (Hsa)
- tnf.S (tumor necrosis factor S homeolog): marker via orthology, IEA based on TNF (Hsa)
- crp.2.L (C-reactive protein, pentraxin-related, gene 2 L homeolog): implicated via orthology, IEA based on CRP (Hsa)
- pdcd1.L (programmed cell death 1 L homeolog): implicated via orthology, IEA based on PDCD1 (Hsa)
- col1a1.L (collagen, type I, alpha 1 L homeolog): marker via orthology, IEA based on COL1A1 (Hsa)
- tlr9.L (toll like receptor 9 L homeolog): implicated via orthology, IEA based on TLR9 (Hsa)
- cfh.S (complement factor H S homeolog): implicated via orthology, IEA based on CFH (Hsa)
- c3.L (complement C3 L homeolog): marker via orthology, IEA based on C3 (Hsa)
- ifng.L (interferon gamma L homeolog): marker via orthology, IEA based on IFNG (Hsa)
- cfh.L (complement factor H L homeolog): implicated via orthology, IEA based on CFH (Hsa)
- cd40lg.L (CD40 ligand (TNF superfamily, member 5, hyper-IgM syndrome) L homeolog): implicated via orthology, IEA based on CD40LG (Hsa)
- c3.S (complement C3 S homeolog): marker via orthology, IEA based on C3 (Hsa)
- cfb.L (complement factor B L homeolog): marker via orthology, IEA based on CFB (Hsa)
- nr3c1.S (nuclear receptor subfamily 3 group C member 1 S homeolog): marker via orthology, IEA based on NR3C1 (Hsa)
- crp.4.L (C-reactive protein, pentraxin-related, gene 4 L homeolog): implicated via orthology, IEA based on CRP (Hsa)
- col1a1.S (collagen, type I, alpha 1 S homeolog): marker via orthology, IEA based on COL1A1 (Hsa)
- mpo.S (myeloperoxidase S homeolog): implicated via orthology, IEA based on MPO (Hsa)
- cd40lg.S (CD40 ligand (TNF superfamily, member 5, hyper-IgM syndrome) S homeolog): implicated via orthology, IEA based on CD40LG (Hsa)
- tnfrsf11b.L (tumor necrosis factor receptor superfamily member 11b L homeolog): marker via orthology, IEA based on TNFRSF11B (Hsa)
- tnf.L (tumor necrosis factor L homeolog): marker via orthology, IEA based on TNF (Hsa)
- otub1.L (OTU deubiquitinase, ubiquitin aldehyde binding 1 L homeolog): marker via orthology, IEA based on OTUB1 (Hsa)
- tnfrsf1a.S (TNF receptor superfamily member 1A S homeolog): marker via orthology, IEA based on TNFRSF1A (Hsa)
- egf.L (epidermal growth factor L homeolog): marker via orthology, IEA based on EGF (Hsa)
